# peptidyltransferase activity

Organism: Escherichia coli K-12
Source: Gene Ontology annotations
Aspect: molecular function
Evidence codes: NAS non-traceable author statement

Catalysis of the reaction: peptidyl-tRNA(1) + aminoacyl-tRNA(2) = tRNA(1) + peptidylaminoacyl-tRNA(2). This reaction is catalyzed by a ribozyme.

Complexes and other annotated entities (1):
- 50S large ribosomal subunit: enables, NAS PMID:10756104

Identifier: GO:0000048
Parent terms: is a aminoacyltransferase activity; is a catalytic activity, acting on a protein; is a catalytic activity, acting on a tRNA
